Tozasertib
Homo sapiens, DSigDB

Evidence: kinase inhibitor profiling, Roche panel

Targets (3):
- AURKA (aurora kinase A): Ki 3.16228 nM
- AURKB (aurora kinase B): Ki 5.01187 nM
- RET (ret proto-oncogene): Ki 12.5893 nM
